Organism: Mus musculus
Source: Mouse Genome Informatics, Mammalian Phenotype annotations of single-gene genotypes

Genes whose perturbation gives this phenotype (6):
- Igh (immunoglobulin heavy chain complex): Igh<tm4.1Fwa>/Igh<tm4.1Fwa> PMID:21909113; Igh<tm4.1Fwa>/Igh<+> PMID:21909113; Igh<tm2Cgn>/Igh<tm4.1Fwa> PMID:21909113
- Prkdc (protein kinase, DNA activated, catalytic polypeptide): Prkdc<tm1.1Bpcc>/Prkdc<tm1.1Bpcc> PMID:21482716
- Rag1 (recombination activating 1): Rag1<tm1Mom>/Rag1<tm1Mom> PMID:1547488; Rag1<tm1(GFP)Imku>/Rag1<tm1(GFP)Imku> PMID:10586023
- Rag2 (recombination activating gene 2): Rag2<tm1Fwa>/Rag2<tm1Fwa> PMID:1547487; Rag2<tm1.1Desi>/Rag2<tm1.1Desi> PMID:21349429
- Skp2 (S-phase kinase-associated protein 2): Skp2<tm1Kin>/Skp2<tm1Kin> PMID:21349429
- Tcf3 (transcription factor 3): Tcf3<tm1Cmu>/Tcf3<tm1Cmu> PMID:8001125

Further genes annotated to more specific terms (10):
Bcl11a, Dclre1c, Igkc, Igkrs, Iglc1, Nudcd3, Pax5, Polb, Poll, Polm

Phenotype: abnormal immunoglobulin V(D)J recombination
any anomaly in the process by which immunoglobulin V, D, and J or V and J gene segments, depending on the specific locus, are recombined within a single locus
Identifier: MP:0008755
Synonyms: abnormal immunoglobulin V(D)J joining; abnormal immunoglobulin V(D)J rearrangement; abnormal immunoglobulin V-D-J joining; abnormal immunoglobulin V-D-J rearrangement; abnormal immunoglobulin V-D-J recombination; abnormal immunoglobulin V-J joining
Parent terms: is a abnormal B cell differentiation
Child terms with annotated genes: abnormal immunoglobulin heavy chain V(D)J recombination (9); abnormal immunoglobulin light chain V-J recombination (8)
